inositol phosphate biosynthetic process
Candida tropicalis MYA-3404, Gene Ontology annotations

The chemical reactions and pathways resulting in the formation of an inositol phosphate, 1,2,3,4,5,6-cyclohexanehexol, with one or more phosphate groups attached.

Identifier: GO:0032958
Synonyms: inositol phosphate anabolism; inositol phosphate biosynthesis; inositol phosphate formation; inositol phosphate synthesis
Parent terms: is a inositol phosphate metabolic process; is a polyol biosynthetic process; is a organophosphate biosynthetic process
Aspect: biological process
Evidence codes: IEA electronic annotation

Genes annotated directly (3):
- AFL1 (inositol polyphosphate kinase): acts upstream of or within, IEA
- KCS1 (inositol polyphosphate kinase): acts upstream of or within, IEA
- IPK1 (inositol pentakisphosphate 2-kinase): acts upstream of or within, IEA
